FOS
Homo sapiens, Harmonizome dataset Hub Proteins Protein-Protein Interactions

FBJ murine osteosarcoma viral oncogene homolog. The Fos gene family consists of 4 members: FOS, FOSB, FOSL1, and FOSL2. These genes encode leucine zipper proteins that can dimerize with proteins of the JUN family, thereby forming the transcription factor complex AP-1. As such, the FOS proteins have been implicated as regulators of cell proliferation, differentiation, and transformation. In some cases, expression of the FOS gene has also been associated with apoptotic cell death. [provided by RefSeq, Jul 2008] (NCBI Entrez Gene Database, 2353)

Link: http://www.ncbi.nlm.nih.gov/gene/2353
Set type: hub protein
Association: protein-hub protein associations from aggregated protein-protein interaction data
Measurement: association by data aggregation

Genes (170):
AGTPBP1, AMY2B, ANP32E, APLP1, APP, AR, ARL6IP4, ATF2, ATF4, ATF7, ATP5ME, ATRNL1, BATF, BCL3, BTBD10, BUD23, CABP1, CACYBP, CAMSAP2, CARM1, CCDC158, CCND1, CDK2, CEBPG, CFAP57,
CHMP3, CLU, COPS4, CREBBP, CSNK2A1, CSNK2A2, CTNNB1, CUL2, DDIT3, DDX17, EDF1, EEF1D, EGFR, ELK1, ELK4, EP400, EPHB2, ESF1, ESR1, ETS1, ETS2, FAM50A, FHL2, FIP1L1, FOS,
FOSL2, FRK, GATA4, GDNF, GNL2, GOLM1, GTF2E2, GTF2F1, GTF2F2, HNF1A, HSP90B1, HSPA1A, IDS, IFNB1, IKBKB, IKBKG, JUN, JUNB, JUND, KDM2A, LAS1L, LMNA, LRRC59, MAF, MAN1A2,
MAP1B, MAP3K7, MAPK1, MAPK14, MAPK3, MAPK7, MAPK9, MARK3, MATR3, MAZ, MITF, MTERF4, MYC, NACA, NCOA1, NCOA2, NCOA3, NCOA6, NCOR2, NEFM, NELFB, NFATC2, NFATC3, NFKB1, NMI,
NR3C1, NTRK3, NUCLEOLIN, OPTN, PIN1, PKNOX2, PKP2, PML, PNN, PPIG, PPM1B, PPP1R12A, PRKACA, PRKCA, PSMC5, RB1, RBM6, RELA, RGS7, RPS11, RPS17, RPS25, RPS6KA1, RPS6KA2, RPS6KA3,
RPS6KA4, RPS6KB1, RRP12, RUNX1, RUNX2, SBF2, SCHIP1, SERBP1, SET, SF3A3, SIRT1, SLC4A10, SMAD2, SMAD3, SMARCD1, SPI1, STAT1, STAT3, SUMO1, SUMO2, SUMO3, SUMO4, SUPT6H, TAF1, TBP,
TCL1A, TLN2, TMSB10, TPR, TRIP6, TRO, TSC22D3, TSPYL4, TUBB2B, USF2, USP16, VDR, XBP1, YWHAB, ZFP91, ZFYVE9, ZMYM6, ZNF133, ZNF622, ZNF652
